cyclin D2-CDK4 complex
Macaca mulatta, Gene Ontology annotations

A protein complex consisting of cyclin D2 and cyclin-dependent kinase 4 (CDK4). Cyclins are characterized by periodicity in protein abundance throughout the cell cycle. Cyclin-dependent kinases represent a family of serine/threonine protein kinases that become active upon binding to a cyclin regulatory partner.

Identifier: GO:0097129
Parent terms: is a cyclin-dependent protein kinase holoenzyme complex
Aspect: cellular component
Evidence codes: IEA electronic annotation

Genes annotated directly (2):
- CDK4 (cyclin dependent kinase 4): part of, IEA
- CDKN2D (cyclin dependent kinase inhibitor 2D): part of, IEA
